Organism: Mus musculus
Source: miEAA, miRWalk GO mature

microRNAs (17):
mmu-miR-296-5p, mmu-miR-124-3p, mmu-miR-301b-3p, mmu-miR-340-5p, mmu-miR-425-5p, mmu-miR-362-5p, mmu-miR-34b-5p, mmu-miR-324-3p, mmu-miR-26a-5p, mmu-miR-1a-3p, mmu-miR-133a-3p, mmu-miR-181a-5p, mmu-miR-19b-3p, mmu-miR-9-5p, mmu-miR-541-5p, mmu-miR-297a-5p, mmu-miR-7b-5p

microRNA set: GO0007030 golgi organization
